Phenotype: abolished acid phosphatase activity during cellular response to phosphate starvation
Species: Schizosaccharomyces pombe
Database: PomBase single-locus phenotype annotations
Description: A molecular function phenotype in which acid phosphatase activity is absent during a cellular response to phosphate starvation.
Identifier: FYPO:0006657
Synonyms: acid phosphatase activity abolished during cellular response to phosphate starvation
Parent terms: is a abolished acid phosphatase activity

Genes whose perturbation gives this phenotype (1):
- pho7 (transcription factor Pho1): pho7-R326A,R331A (amino_acid_mutation, Not assayed or wild type, Enzyme assay data) PMID:28811350; pho7-C311A,C318A (amino_acid_mutation, Not assayed or wild type, Enzyme assay data) PMID:28811350; pho7-C302A,C308A (amino_acid_mutation, Not assayed or wild type, Enzyme assay data) PMID:28811350; 2 more
